Organism: Mus musculus
Source: Gene Ontology annotations
Aspect: biological process
Evidence codes: IMP mutant phenotype

Genes annotated directly (1):
- Col6a1 (collagen, type VI, alpha 1): acts upstream of or within, IMP PMID:26565691

Further genes annotated to more specific terms (2):
Jund, Oaz1

GO term: response to polyamine macromolecule
Any process that results in a change in state or activity of a cell or an organism (in terms of movement, secretion, enzyme production, gene expression, etc.) as a result of a polyamine macromolecule stimulus.
Identifier: GO:1904583
Synonyms: response to polyamine; response to polyamines
Parent terms: is a response to nitrogen compound
Child terms with annotated genes: cellular response to polyamine macromolecule (2)
